# mRNA poly-A tail length increased

Organism: Caenorhabditis elegans
Source: WormBase phenotype annotations

Animals exhibit one or more mRNAs with increased length of the 3' polyadenine tail, compared to control.

Genes whose perturbation gives this phenotype (1):
- pos-1 (RNA-binding protein pos-1): (RNAi) WBPaper00046960

Identifier: WBPhenotype:0002377
Parent terms: is a RNA metabolism variant
